Relations of Homo sapiens ZFYVE28 in curated interaction databases, through Pathway Commons

ZFYVE28 interacts with EGF (BioGRID) [PMID 19460345]; EGFR (BioGRID) [PMID 19460345]; PRNP (IntAct/BioGRID) [PMID 18482256]; RAB4A (BioGRID) [PMID 19460345]; RAB5A (BioGRID) [PMID 19460345]; RAB7A (BioGRID) [PMID 19460345]; RNF123 (BioGRID) [PMID 29676528].